# PMC5364060-NIHMS808256-supplement-supp table1.xlsx-LG1 Pathways Down - Genes-Myogenesis

Organism: Homo sapiens
Source: Enrichr library Rummagene signatures
Set type: gene sets mined from supplementary tables of open-access papers
Resource: https://rummagene.com/

Labelled down (80):
PLXNB2, ADCY9, MYF6, ATP2A1, CLU, CRAT, EPHB3, MB, NAV2, PPFIA4, ACSL1, RB1, PDLIM7, MYOG, RIT1, CRYAB, CKB, FLII, LARGE1, TPM2, PICK1, AKT2, MRAS, SORBS1, DMD,
MAPRE3, MEF2D, GPX3, GJA5, COL3A1, SMTN, COL15A1, MEF2A, SPTAN1, IFRD1, MYH3, SVIL, SLN, MYO1C, TCAP, MYOM1, IGF1, ATP6AP1, MYH8, MYLK, ACTN3, EFS, LDB3, PTGIS, CD36,
BIN1, HBEGF, FDPS, CDKN1A, AK1, SYNGR2, TNNI1, DAPK2, MYH2, MYL4, MYH1, CAMK2B, APOD, FABP3, SPEG, COL6A2, MYL2, DTNA, REEP1, ACTA1, ERBB3, NCAM1, MYH9, PC, LAMA2,
SIRT2, CHRNA1, CTF1, ITGB5, OCEL1

Study: PMC5364060
